Phenotype: HbH hemoglobin
Species: Homo sapiens
Database: Human Phenotype Ontology gene annotations
Description: Hemoglobin H (HbH) contains four beta-globin chains. It is normally not present at all in blood, but may make up about 1-40 percent of all hemoglobin in HbH disease, a subform of alpha thalassemia.
Identifier: HP:0011903
Synonyms: Haemoglobin H; HbH haemoglobin; Hemoglobin H
Parent terms: is a Abnormal hemoglobin

Genes with this phenotype in their diseases (4):
- PRPS1 (phosphoribosyl pyrophosphate synthetase 1): X-linked intellectual disability-limb spasticity-retinal dystrophy-arginine vasopressin deficiency (ORPHA:423479)
- ATRX (ATRX chromatin remodeler): alpha-thalassemia/impaired intellectual development syndrome, X-linked (OMIM:301040, 1/1); Alpha-thalassemia-myelodysplastic syndrome (ORPHA:231401, very frequent); alpha-thalassemia myelodysplasia syndrome (OMIM:300448)
- HBA2 (hemoglobin subunit alpha 2): Alpha-thalassemia-intellectual disability syndrome linked to chromosome 16 (ORPHA:98791, very frequent); hemoglobin H disease (OMIM:613978)
- HBA1 (hemoglobin subunit alpha 1): Alpha-thalassemia-intellectual disability syndrome linked to chromosome 16 (ORPHA:98791, very frequent); hemoglobin H disease (OMIM:613978)
